Set: H3K4me3 Panc1 hg19 (part 1 of 2)
Species: Homo sapiens
Database: Enrichr library ENCODE Histone Modifications 2015
Set type: genes marked by a histone modification in a cell type, from ChIP-seq
Resource: http://genome.ucsc.edu/ENCODE/downloads.html

Genes (3294):
AADAT, AAK1, AAMDC, AAR2, AASDH, ABAT, ABCB10, ABCD1, ABCD2, ABCG2, ABCG4, ABHD1, ABHD14A, ABHD14A-ACY1, ABHD17B, ABHD18, ABLIM2, ABRACL, ABTB1, ACAD10, ACAD8, ACADL, ACBD7, ACOT12, ACOT8,
ACP2, ACSF2, ACSS3, ACTA2, ACTN2, ACTR3C, ACTRT3, ACVR1, ACVR1C, ACVR2A, ACY1, ACY3, ADA, ADAM17, ADAMTS15, ADAMTS17, ADAMTS19, ADAMTS8, ADAMTSL5, ADAP2, ADAT1, ADAT2, ADCK1, ADCY9, ADCYAP1,
ADGB, ADGRL2, ADGRV1, ADIPOR1, ADISSP, ADK, ADNP2, ADRB2, AFDN, AFG2A, AFMID, AGAP11, AGAP2-AS1, AGBL4, AGGF1, AGK, AGPAT1, AGTR1, AHCTF1, AHCY, AHI1, AHI1-DT, AHSA1, AIFM2, AIMP2,
AIP, AK1, AK7, AK9, AKAP11, AKAP5, AKAP7, AKR1B1, AKR7A2, AKT2, ALDH16A1, ALDH1L1, ALDH5A1, ALDH9A1, ALG14, ALG2, ALG8, ALG9, ALKAL1, ALKAL2, ALKBH5, ALKBH6, ALKBH7, AMER1, AMIGO1,
AMOT, AMOTL1, AMZ2, AMZ2P1, ANAPC1, ANAPC13, ANAPC16, ANAPC2, ANGEL2, ANGPTL4, ANKDD1A, ANKEF1, ANKIB1, ANKK1, ANKRA2, ANKRD13D, ANKRD16, ANKRD18DP, ANKRD28, ANKRD29, ANKRD31, ANKRD34A, ANKRD63, ANKS3, ANKZF1,
ANO3, ANO9, ANTKMT, ANXA4, AOX1, AP1S3, AP3B1, AP3B2, AP3M1, AP3S2, AP4B1, AP5B1, AP5S1, APBB1, APCDD1L, APH1A, APH1B, APIP, APOBEC3C, APOBEC3D, APOC1, APOOL, APP, AQP3, ARAF,
ARAP3, ARC, ARFIP2, ARFRP1, ARG2, ARHGAP11A, ARHGAP11B, ARHGAP20, ARHGAP22, ARHGAP31, ARHGAP32, ARHGAP40, ARHGEF11, ARHGEF17, ARHGEF26, ARHGEF37, ARID3B, ARID5B, ARIH2OS, ARL1, ARL16, ARL4A, ARL6, ARL6IP6, ARMC1,
ARMC3, ARMC6, ARMCX5, ARMH4, ARPC1B, ARPIN, ARPIN-AP3S2, ARSJ, ARSK, ART5, AS3MT, ASAH2B, ASB3, ASB4, ASPHD1, ASPHD2, ASTE1, ASXL1, ATAD2, ATAD3A, ATF1, ATF4, ATG10, ATG14, ATG2B,
ATG3, ATG4C, ATG9A, ATM, ATOH1, ATOSA, ATOSB, ATP10D, ATP23, ATP2A3, ATP2C2, ATP5ME, ATP5MK, ATP5PB, ATP7B, ATP8A2, ATP8B3, ATRIP, ATRX, ATXN1, AUNIP, AUP1, AURKA, AUTS2, AVPI1,
AXIN2, AXL, B3GALT4, B3GALT5-AS1, B3GNT1, B3GNT3, B3GNT9, B4GALT7, B9D1, B9D2, BABAM2, BACE2, BAG5, BAIAP2, BAIAP3, BAK1, BANP, BATF2, BBC3, BBLN, BBS9, BCAM, BCAS3, BCKDHA, BCKDHB,
BCL2L12, BCL9L, BCO1, BCO2, BCS1L, BEND5, BET1, BICRA, BID, BIVM, BLM, BMF, BMP2, BMP3, BMPER, BMS1, BMS1P4, BNC2, BOLA3-DT, BORA, BPGM, BPHL, BRAP, BRAT1, BRF1,
BRF2, BRPF1, BRWD1, BSDC1, BST1, BTN3A1, BTN3A2, BTN3A3, BYSL, BZW2, C11orf24, C11ORF48, C11orf52, C11orf91, C12orf56, C14orf93, C16orf46, C17orf100, C17orf107, C18ORF21, C18orf54, C19orf12, C19orf44, C1D, C1orf159,
C1orf174, C1orf216, C1orf220, C1orf50, C1QL4, C1QTNF1, C1QTNF2, C1R, C20orf96, C22orf39, C2CD4C, C2orf72, C3orf62, C3orf70, C3orf80, C4orf36, C5orf15, C5orf22, C8orf48, C9orf78, CA11, CA12, CA13, CA2, CA5B,
CABP7, CACNB2, CACNB3, CACNB4, CACNG4, CALCOCO1, CALCRL, CAMK2D, CAMK2G, CAMK4, CAMTA2, CAP2, CAPN10, CAPN15, CAPN5, CAPRIN2, CAPS2, CARD8-AS1, CASK, CASP10, CASP4, CASP8AP2, CASP9, CASTOR3P, CASZ1,
CATSPERE, CBL, CBLC, CBR3, CBX1, CBX3, CBY1, CC2D2B, CCBE1, CCDC102A, CCDC110, CCDC117, CCDC121, CCDC13, CCDC136, CCDC138, CCDC142, CCDC149, CCDC15, CCDC157, CCDC171, CCDC178, CCDC180, CCDC181, CCDC186,
CCDC28A, CCDC28B, CCDC39, CCDC50, CCDC57, CCDC6, CCDC63, CCDC68, CCDC85A, CCND3, CCNL1, CCNQ, CCNT1, CCSAP, CCSER1, CCT7, CCZ1, CD164, CD24, CD274, CD40, CD44, CD46, CD55, CD82,
CD83, CDC123, CDC14A, CDC20B, CDC23, CDC25A, CDC26, CDC37, CDC42EP3, CDC42SE1, CDC7, CDCA2, CDCA5, CDH10, CDH11, CDH2, CDH24, CDH6, CDH9, CDHR1, CDIN1, CDIPT, CDK11A, CDK11B, CDK13,
CDK20, CDK2AP2, CDK5R1, CDK5R2, CDKL1, CDKL5, CDKN2B-AS1, CDON, CDRT15P3, CDT1, CEBPZ, CELF5, CELSR1, CEMIP, CENATAC, CENPH, CENPL, CENPN, CENPO, CENPP, CENPS, CENPS-CORT, CEP162, CEP250, CEP41,
CEP43, CEP44, CEPT1, CERS2, CETN3, CFAP119, CFAP144, CFAP221, CFAP276, CFAP298, CFAP299, CFAP36, CFAP418, CFAP43, CFAP44, CFAP46, CFAP47, CFAP68, CFAP70, CFAP77, CFAP90, CFAP91, CFAP92, CFAP95, CGGBP1,
CHAC1, CHCHD1, CHCHD5, CHD3, CHERP, CHGB, CHMP4A, CHORDC1, CHRDL1, CHRDL2, CHRNA7, CHSY1, CHTF8, CIAPIN1, CIART, CIB2, CIDECP1, CIMAP3, CIMIP2C, CIMIP5, CIPC, CIRSR, CISD2, CISH, CITED1,
CKAP2, CKS1B, CLCF1, CLCN4, CLCN6, CLDN23, CLDN7, CLDND1, CLEC2B, CLIC3, CLMB, CLMP, CLNS1A, CLP1, CLPSL2, CLPTM1, CLPTM1L, CLSTN1, CLSTN2, CLTCL1, CLUHP3, CLVS2, CLYBL, CMPK2, CMSS1,
CNNM1, CNNM2, CNOT6L, CNOT9, CNPY4, CNTNAP2, COBLL1, COG1, COG5, COL14A1, COL23A1, COL24A1, COL4A5, COL6A1, COL6A4P1, COMMD10, COMMD8, COMTD1, COP1, COPE, COPG1, COPS8, COQ10A, COQ5, COQ6,
COQ7, COQ9, CORO1A, CORO1B, CORO2A, CORO7, CORO7-PAM16, COX15, COX7C, CPEB2, CPED1, CPNE5, CPNE7, CPPED1, CPSF2, CPSF3, CPSF4, CPT2, CPVL, CR1L, CRABP2, CRACDL, CRACR2A, CRB3, CRCP,
CREB3, CREB3L1, CREG1, CRELD2, CRIP3, CRISP2, CRY2, CRYBG1, CRYGN, CRYL1, CRYZ, CSAD, CSGALNACT2, CSMD3, CSNK1G3, CSPG4, CSRP2, CSTF1, CSTF2, CSTF2T, CTDP1, CTDSP1, CTDSP2, CTF1, CTNNA1,
CTNS, CTPS2, CTSC, CTSV, CTSZ, CTTNBP2, CTU1, CTU2, CWH43, CX3CL1, CXADR, CXCL3, CXCL8, CXXC1, CXXC5, CYB561A3, CYB5D1, CYB5D2, CYB5R1, CYP27A1, CYP2J2, CYP2S1, CYP2U1, CYP46A1, CYP4F22,
CYP7B1, CYS1, CYTH1, DAAM2, DACH1, DAGLA, DAP3, DAPK2, DARS2, DAW1, DBF4, DBI, DBIL5P, DBX2, DCAF11, DCAF17, DCAF6, DCLRE1A, DCPH1, DCPS, DDO, DDX1, DDX11L2, DDX12P, DDX17,
DDX5, DDX51, DDX54, DDX55, DDX60L, DEAF1, DECR1, DECR2, DEDD, DEF8, DEK, DELE1, DEMA1, DENND1B, DENND6B, DEPDC1B, DEPDC7, DERL3, DESI1, DEXI, DGCR6L, DGKE, DGKG, DGKH, DGKI,
DHDDS, DHDH, DHFR2, DHRS12, DHRS4, DHRS4L1, DHTKD1, DHX35, DHX38, DHX57, DHX58, DIDO1, DIP2A, DIPK1A, DIPK2A, DIRAS2, DIS3, DIS3L, DISC1, DISP2, DISP3, DKFZP434A062, DKK1, DLAT, DLL1,
DLL4, DLX6, DMAC2, DMXL1, DNAAF11, DNAAF2, DNAAF8, DNAAF9, DNAH10, DNAH11, DNAH12, DNAH3, DNAH6, DNAH7, DNAI3, DNAJB11, DNAJB9, DNAJC17, DNAJC22, DNAJC3, DNAJC30, DNAJC4, DNAJC6, DNAJC7, DNER,
DNM3, DOCK10, DOCK8, DOK6, DOK7, DOLK, DOLPP1, DPCD, DPH3, DPP7, DPP9, DPY19L1, DPY19L2, DPY19L2P2, DPY19L2P4, DPY19L3, DPYSL2, DPYSL3, DPYSL4, DRAM1, DRC1, DRC11, DRC5, DRC7, DRC9,
DRD1, DROSHA, DSC3, DSCAM, DSN1, DSP, DTWD1, DTX3L, DUSP10, DUSP19, DUSP2, DUSP28, DUSP9, DYDC1, DYDC2, DYNC1I1, DYNC2I1, DYNC2I2, DYNLRB2, DYNLT2, DYNLT2B, DYNLT3, DZIP1L, EBF1, EBF2,
EBF3, ECD, ECPAS, EDF1, EED, EEF1AKMT2, EEF1B2, EEF1DP3, EEF2, EFCAB10, EFCAB12, EFCAB13, EFCAB6, EFCC1, EFNA4, EFNB2, EFNB3, EHHADH, EID1, EIF1AD, EIF2B1, EIF2B4, EIF3F, EIF3I, EIF3L,
EIF4E1B, EIF4ENIF1, EIF4G3, EIF5A, ELAPOR1, ELAVL2, ELFN2, ELL3, ELOVL1, ELOVL3, ELOVL6, ELP6, EMBP1, EMC3, EMC4, EMC6, EMID1, ENDOV, ENKUR, ENO4, ENPP1, ENTPD3, ENTPD3-AS1, ENTPD7, EOGT,
EPB41L4A, EPB41L4A-AS1, EPC2, EPHB1, EPM2A, EPN1, EPSTI1, ERAL1, ERAP1, ERBB2, ERC1, ERCC2, ERCC3, ERCC6, ERCC6L2-AS1, ERF, ERG28, ERICH6, ERMAP, ERMARD, ERP29, ERP44, ESRRA, ETS2, ETV6,
EXD3, EXO5, EXOSC8, EXPH5, F2RL2, FA2H, FAAH2, FABP5P3, FADS6, FAHD1, FAHD2A, FAHD2B, FAIM, FAM110C, FAM111A, FAM114A2, FAM117B, FAM120B, FAM131C, FAM13A, FAM13C, FAM149B1, FAM163A, FAM167A, FAM169A,
FAM181B, FAM185A, FAM201A, FAM219B, FAM222A, FAM27E5, FAM3A, FAM47E-STBD1, FAM81A, FAM86C1P, FAM86FP, FAN1, FANCC, FANCD2, FANCG, FARS2, FAS-AS1, FASTKD2, FASTKD5, FAT4, FAU, FAXC, FBN1, FBXL6, FBXO11,
FBXO16, FBXO27, FBXO36, FBXO38, FBXO39, FBXO43, FBXO44, FBXO45, FBXO6, FCHO1, FCHSD1, FCSK, FDXACB1, FFAR4, FGD6, FGF12, FGF14-IT1, FGF22, FGFR4, FGGY, FHAD1, FHIP1A, FHIT, FIBCD1, FIBP,
FIG4, FIRRM, FIZ1, FKBP1B, FKBP7, FKRP, FLCN, FLII, FLJ22184, FLJ30679, FLJ32224, FLJ35024, FLJ43390, FLJ44511, FLT3, FLT3LG, FLYWCH2, FMC1, FMO4, FMO5, FN1, FNDC4, FOCAD, FOXE1, FOXI3,
FOXM1, FOXO4, FOXQ1, FOXRED2, FRA10AC1, FRAT2, FREM2, FRMPD1, FRRS1L, FSD1, FST, FSTL4, FTCDNL1, FUBP3, FUCA1, FUCA2, FUS, FUT2BP, FUT9, FUZ, FYTTD1, FZD4, FZD8, GAB1, GABBR2,
GABPB1-IT1, GABRB1, GADD45B, GADD45G, GADL1, GALNS, GALNT4, GALNT5, GALNT6, GALNTL6, GAN, GARIN5A, GARS1, GAS2, GATC, GBE1, GBGT1, GBP1, GBX1, GCHFR, GCNT2, GDAP2, GDNF, GDPD1, GDPD5,
GFM2, GFRA2, GFUS, GGA1, GGH, GGT7, GHSR, GID8, GINM1, GIPC2, GK, GK5, GLB1L3, GLDC, GLI3, GLIDR, GLIPR2, GLMN, GLOD4, GLT8D1, GLT8D2, GLUD2, GLUL, GLYCTK, GMDS,
GMNC, GMNN, GNA15, GNAS, GNG8, GNPTG, GOLGA2, GOLIM4, GOLM2, GOLPH3L, GOLT1A, GOLT1B, GON7, GPALPP1, GPAT3, GPATCH2, GPATCH4, GPC1, GPC4, GPC5, GPC6, GPHN, GPN1, GPN3, GPR137,
GPR155, GPR161, GPR173, GPR27, GPR3, GPR63, GPR68, GPR83, GPRASP3, GPRC5A, GPRC5C, GPS1, GPX3, GPX8, GRIA2, GRIA4, GRID1, GRIN2A, GRIN2C, GRIN2D, GRIN3A, GRIN3B, GRIPAP1, GRK3, GRM3,
GRM8, GRWD1, GSTK1, GTF2E1, GTF2H2C, GTF2H2C_2, GTF2H3, GTF2I, GTF3C1, GTF3C4, GTF3C5, GTPBP10, GTPBP8, GUCY1A1, GUCY1A2, GULP1, GUSBP5, GXYLT2, GYG2, H2AC13, H2AC14, H2AC15, H2AC20, H2BC12, H2BC15,
H2BC18, H2BP1, H3C2, HACD2, HACD4, HADHA, HADHB, HAGH, HAP1, HAS2, HAUS2, HAUS5, HAUS7, HBEGF, HBP1, HCFC1, HCK, HCN1, HDAC11, HDAC2, HDAC4, HDAC5, HEATR5B, HEATR6, HECTD2,
HECW2, HELQ, HELZ, HENMT1, HERC3, HERC5, HERPUD1, HES2, HES4, HEXB, HEXIM1, HEXIM2, HEY1, HEYL, HGS, HHLA2, HINT2, HIPK3, HIRA, HIRIP3, HIVEP3, HLA-E, HLA-H, HLF, HMG20A,
HMGCL, HMGN4, HMOX2, HMSD, HNRNPH1, HOATZ, HOMEZ, HOOK2, HOTTIP, HOXA5, HPCAL4, HPDL, HPGD, HPRT1, HPSE, HRH2, HRK, HS2ST1, HS3ST3B1, HSD17B14, HSD17B7P2, HSD52, HSF2BP, HSP90AB1, HSPA12A,
HSPA1L, HSPA6, HTR7, HTR7P1, HTT-AS, HUNK, HUWE1, HYAL3, HYCC2, HYI, ICAM4, ICE1, IDH3B, IDH3G, IDI1, IER5, IER5L, IFI16, IFI27L1, IFI27L2, IFI6, IFIT2, IFIT3, IFNLR1, IFT122,
IFT172, IFT22, IFT27, IFT52, IFT56, IFT70A, IFT70B, IFT74, IFT80, IGF2BP2, IGF2BP3, IGSF3, IGSF9, IKBIP, IKZF1, IKZF3, IL10RA, IL11RA, IL12A, IL17D, IL1RAPL2, ILDR1, ILF2, IMP4, IMPA2,
IMPDH1, INAVA, ING1, INGX, INHBB, INKA1, INKA2, INO80C, INO80D, INPP5F, INPP5J, INTS13, INTS4, IPPK, IQCB1, IQCC, IRAK1BP1, IRAK3, IRF1, IRF2BP1, IRF6, IRGQ, IRS4, IRX3, IRX5,
ISL1, ISM2, ISOC1, ISY1, ISY1-RAB43, ITGA1, ITGAV, ITGB4, ITGB8, ITPKA, ITPKC, ITPR1, ITPR3, IVD, JADE2, JAZF1-AS1, JCAD, JOSD2, JPH1, JTB, KAT8, KATNAL1, KATNB1, KAZALD1, KBTBD11,
KBTBD3, KBTBD4, KBTBD7, KCNC4, KCND2, KCNE3, KCNE4, KCNF1, KCNIP4, KCNJ11, KCNJ6, KCNK4, KCNN3, KCNQ5, KCNS1, KCNT2, KCTD10, KCTD20, KCTD5, KCTD7, KDELR3, KDF1, KDM1B, KDM2B, KDM5B,
KDM8, KDSR, KEAP1, KIAA0586, KIAA0825, KIAA1143, KIAA1549, KIAA1586, KIF15, KIF1C, KIF26A, KIF3C, KIF4B, KIRREL1, KIRREL2, KIZ, KLC2, KLC3, KLF3-AS1, KLHDC3, KLHDC8B, KLHDC9, KLHL20, KLHL22, KLHL26,
KLHL3, KLHL32, KMT5B, KNL1, KNOP1, KPTN, KRT10-AS1, KRT18, KRT19, KRT222, KY, KYAT1, L2HGDH, LAMA2, LAMC1, LAMC3, LANCL2, LAPTM4A, LAPTM4B, LAYN, LBX1-AS1, LBX2, LENG8, LENG9, LGI3,
LGR5, LHFPL1, LHFPL5, LHX1, LIN28B, LIN52, LIN9, LINC00028, LINC00115, LINC00240, LINC00336, LINC00466, LINC00471, LINC00472, LINC00475, LINC00482, LINC01138, LINC01530, LINC02249, LINS1, LITAF, LLPH, LMBRD1, LMBRD2, LMCD1,
LMF1, LMNTD1, LNP1, LNPEP, LNX1, LOC100128252, LOC100128338, LOC100128788, LOC100129361, LOC100129387, LOC100129794, LOC100129845, LOC100130522, LOC100130581, LOC100130855, LOC100130950, LOC100131320, LOC100131366, LOC100132352, LOC100132707, LOC100133315, LOC100133612, LOC100133957, LOC100190938, LOC100268168,
LOC100271836, LOC100286793, LOC100287177, LOC100287482, LOC100287944, LOC100288069, LOC100288198, LOC100288432, LOC100288748, LOC100288974, LOC100289341, LOC100289509, LOC100294362, LOC100302650, LOC100499227, LOC100499484, LOC100505678, LOC100505681, LOC100505854, LOC100505876, LOC100505894, LOC100506068, LOC100506343, LOC100506451, LOC100506469,
LOC100506474, LOC100506649, LOC100506686, LOC100506757, LOC100507173, LOC100507462, LOC100507589, LOC100630918, LOC113230, LOC144481, LOC147804, LOC148413, LOC150776, LOC154761, LOC155060, LOC158572, LOC170425, LOC202181, LOC202781, LOC219347, LOC254100, LOC254128, LOC255512, LOC257396, LOC283089,
LOC283194, LOC283481, LOC284408, LOC284648, LOC285484, LOC285548, LOC286002, LOC286059, LOC338799, LOC340037, LOC340544, LOC375190, LOC375295, LOC387647, LOC387723, LOC389033, LOC389458, LOC389705, LOC389765, LOC389791, LOC392232, LOC400027, LOC400752, LOC401052, LOC401397,
LOC401463, LOC439949, LOC439994, LOC440356, LOC441666, LOC494558, LOC641298, LOC641518, LOC641746, LOC642236, LOC642846, LOC643037, LOC643201, LOC643733, LOC643837, LOC646851, LOC647323, LOC648987, LOC727710, LOC728024, LOC728084, LOC728554, LOC728613, LOC728723, LOC728739,
LOC728743, LOC728819, LOC729176, LOC729178, LOC729234, LOC729678, LOC730102, LOC80054, LONP2, LONRF3, LPAR2, LPCAT4, LPIN3, LRFN2, LRFN5, LRIG1, LRP12, LRRC1, LRRC14, LRRC2, LRRC32, LRRC34, LRRC37A3, LRRC45, LRRC4B,
LRRC4C, LRRC56, LRRC57, LRRC75B, LRRC8A, LRRC8E, LRRN1, LRRTM1, LRWD1, LSM1, LSM3, LSM7, LTA4H, LTAP1, LTBP2, LTBP3, LUC7L, LURAP1, LUZP2, LY6S-AS1, LYAR, LYPD6, LYRM1, LYRM2, LYRM7,
LYSET, LYSMD1, LYSMD2, LZIC, MACF1, MACROD1, MADD, MAF, MAGI3, MANEA, MANF, MANSC1, MAOB, MAP2K7, MAP3K20, MAP3K6, MAP4K2, MAP7, MAPK13, MAPK7, MAPKAPK3, MAPKAPK5-AS1, MARCHF8, MAST2, MAST4,
MASTL, MATN3, MATR3, MAU2, MAX, MB21D2, MBD4, MBLAC1, MBNL1-AS1, MBNL3, MBTPS2, MC1R, MCCC2, MCEE, MCM10, MCM8, MCOLN3, MCPH1, MCRS1, MCTS1, MDGA1, MDH1, MDH1B, MDK, ME3,
MEAK7, MED11, MED20, MED25, MED27, MED28, MED29, MED7, MED8, MEIS1, MEOX2, MESP1, MESP2, MEST, METTL14, METTL26, METTL27, METTL5, MEX3A, MFAP3, MFN1, MFSD11, MFSD8, MGARP, MGC16275,
MGC16703, MGC2752, MGC72080, MGMT, MGST3, MIAT, MIB1, MICAL1, MICAL3, MINPP1, MIR1181, MIR1184-1, MIR1184-2, MIR1184-3, MIR1204, MIR125B1, MIR132, MIR1469, MIR152, MIR155HG, MIR193B, MIR21, MIR2277, MIR30A, MIR3143
